GO term: 2-oxoglutarate-dependent dioxygenase activity
Species: Xenopus laevis
Database: Gene Ontology annotations
Description: Catalysis of the reaction: A + 2-oxoglutarate + O2 = B + succinate + CO2. This is an oxidation-reduction (redox) reaction in which hydrogen or electrons are transferred from 2-oxoglutarate and one other donor, and one atom of oxygen is incorporated into each donor.
Identifier: GO:0016706
Synonyms: 2-oxoglutarate dioxygenase activity; oxidoreductase activity, acting on paired donors, with incorporation or reduction of molecular oxygen, 2-oxoglutarate as one donor, and incorporation of one atom each of oxygen into both donors
Parent terms: is a oxidoreductase activity, acting on paired donors, with incorporation or reduction of molecular oxygen; is a dioxygenase activity
Child terms with annotated genes: gamma-butyrobetaine dioxygenase activity (1); procollagen-lysine 5-dioxygenase activity (5); peptidyl-proline dioxygenase activity (15); histone H3R2 demethylase activity (2); histone H4R3 demethylase activity (2); histone H3K4me/H3K4me2/H3K4me3 demethylase activity (4); oxidative RNA demethylase activity (3); broad specificity oxidative DNA demethylase activity (4); peptidyl-histidine dioxygenase activity (2); phytanoyl-CoA dioxygenase activity (2); trimethyllysine dioxygenase activity (2); histone H3K36 demethylase activity (3); peptidyl-aspartic acid 3-dioxygenase activity (1); DNA 5-methylcytosine dioxygenase activity (4); peptidyl-lysine 5-dioxygenase activity (2); histone H3K27me2/H3K27me3 demethylase activity (3); tRNA(Phe) (7-(3-amino-3-carboxypropyl)wyosine37-C2)-hydroxylase activity (1); peptidyl-lysine 3-dioxygenase activity (1); histone H3K9me/H3K9me2 demethylase activity (4); histone H3K9me2/H3K9me3 demethylase activity (4); DNA N6-methyladenine demethylase activity (1)
Aspect: molecular function
Evidence codes: IEA electronic annotation; ISS sequence or structural similarity

Genes annotated directly (2):
- alkbh6.L (alkB homolog 6 L homeolog): enables, ISS
- alkbh5.L (alkB homolog 5, RNA demethylase L homeolog): enables, ISS

Genes annotated directly: enables, IEA (12):
bbox1.S jmjd4.L kdm1a.L ogfod1.L riox1.L riox2.L tet2.L tet2.S tet3.L tet3.S tmlhe.L tmlhe.S

Further genes annotated to more specific terms (47):
kdm5a.L jmjd6.L asph.L p4ha2.L phyh.S egln3.S kdm3b.S plod1.S kdm4a.L kdm3b.L p4htm.L kdm3a.L plod2.L kdm4c.L p4ha1.L phyh.L kdm6a.S p4ha1.S jmjd6.S kdm4c.S kdm5b.S fto.L p3h2.L p4ha2.S kdm6b.L
plod3.L kdm4a.S kdm5c.L p3h1.L kdm6b.S alkbh1.L egln2.L kdm2b.L plod1.L kdm3a.S egln3.L alkbh2.L p3h3.S plod2.S egln1.S p4htm.S kdm2a.L kdm5c.S p3h2.S tyw5.L jmjd7.S alkbh3.L
